Rbm8a
Mus musculus, miEAA, miRTarBase mature

microRNAs (7):
- mmu-miR-10a-5p
- mmu-miR-10b-5p
- mmu-miR-126a-5p
- mmu-miR-339-5p
- mmu-miR-3473c
- mmu-miR-706
- mmu-miR-883b-5p
